osteogenesis imperfecta type 1
Danio rerio, Alliance of Genome Resources disease annotations

An osteogenesis imperfecta that is characterized by bone fragility and blue sclerae and has material basis in dominantly inherited mutations in the COL1A1 gene on chromosome 17q21.33 or the COL1A2 gene on chromosome 7q21.3.

Identifier: DOID:0110334
Synonyms: OI1; OI type I; osteogenesis imperfecta, COL1A2-related; osteogenesis imperfecta tarda; osteogenesis imperfecta, type 1A; osteogenesis imperfecta type 1, mild
Parent terms: is a autosomal dominant disease; is a osteogenesis imperfecta; is a dentinogenesis imperfecta
Evidence codes: IEA electronic annotation

Associated genes (2):
- col1a1b (collagen, type I, alpha 1b): implicated via orthology, IEA based on COL1A1 (Hsa), Col1a1 (Mmu)
- col1a1a (collagen, type I, alpha 1a): implicated via orthology, IEA based on COL1A1 (Hsa), Col1a1 (Mmu)
